GO term: mitochondrial tRNA thio-modification
Species: Drosophila melanogaster
Database: Gene Ontology annotations
Description: The addition a sulfur atom to a nucleotide in a mitochondrial tRNA molecule.
Identifier: GO:0070903
Parent terms: is a tRNA thio-modification; is a mitochondrial tRNA modification
Child terms with annotated genes: mitochondrial tRNA wobble position uridine thiolation (1)
Aspect: biological process
Evidence codes: ISS sequence or structural similarity

Genes annotated directly (1):
- Nfs1 (Nfs1 cysteine desulfurase): involved in, ISS

Further genes annotated to more specific terms (1):
- CG3021 (uncharacterized protein)
